# Fryns syndrome

Organism: Homo sapiens
Source: GenCC gene-disease validity submissions

Genes (1):
- PIGN (phosphatidylinositol glycan anchor biosynthesis class N): supportive (autosomal recessive, Orphanet) PMID:27038415

Identifier: MONDO:0009253
